Gene set: Negative Regulation of T Cell Apoptotic Process (GO:0070233)
Species: Homo sapiens
Database: Enrichr library GO Biological Process 2026
Set type: genes annotated to a Gene Ontology biological process
Resource: http://www.geneontology.org/

Genes (9):
BMP4 CCL5 FADD JAK3 PIP PRKCQ PTCRA RORC TSC22D3
